microRNA set: EMD
Species: Homo sapiens
Database: miEAA, NPInter precursor

microRNAs (2):
hsa-mir-206 hsa-mir-194-2
